GO term: galactarate metabolic process
Species: Escherichia coli K-12
Database: Gene Ontology annotations
Description: The chemical reactions and pathways involving galactarate, an anion of galactaric acid, the meso-aldaric acid derived from both D- and L-galactose.
Identifier: GO:0019580
Synonyms: galactarate metabolism; mucic acid metabolic process; mucic acid metabolism
Parent terms: is a carbohydrate metabolic process; is a dicarboxylic acid metabolic process
Child terms with annotated genes: D-galactarate catabolic process (4)
Aspect: biological process
Evidence codes: IEP expression pattern; RCA reviewed computational analysis

Genes annotated directly (2):
- garP (galactarate/D-glucarate transporter GarP): acts upstream of or within, IEP PMID:10762278; RCA PMID:9772162
- gudP (galactarate/D-glucarate transporter GudP): acts upstream of or within, IEP PMID:10762278; RCA PMID:9772162

Further genes annotated to more specific terms (4):
garK garD garR garL
